Organism: Homo sapiens
Source: Harmonizome dataset GeneRIF Biological Term Annotations
Set type: biological term
Association: gene-biological term associations from literature-supported statements describing functions of genes
Measurement: association by literature curation

Genes (180):
EEF1A1, MINK1, MYC, RPS6KA3, UNC119, GAS2L3, SLC20A1, SEPTIN12, ZFYVE26, CDC42, DTL, MAPRE3, SEPTIN2, CEP55, GSTM1, C1QBP, CHMP4C, LIMK2, KIF20A, SENP5, AURKB, SPAG4, PSD, DCDC1, MKKS,
BECN1, RAB11FIP3, IST1, ARHGDIB, LIMK1, TSG101, PIK3R4, ARHGAP5, KRAS, DOCK2, MAP2K2, KIF4A, LDLRAP1, PTTG1, ANLN, CETN1, SYNE1, PITPNM1, HMG20B, MYH10, TP53, MAPK1, RALBP1, HDAC6, USP6,
ZNF365, NACC1, CBFB, SIRT2, BARD1, PTPA, SEPTIN9, RAB24, KIF13A, KIF23, BMP4, CENPA, NEK9, CDK1, ECT2, MITD1, UVRAG, NINL, MOB1A, WAS, KIF14, LIMA1, TACC1, PDCD6IP, PLK4,
AKT1, PKN2, SSH1, TRPC1, TTC28, BLNK, WASL, BRCA2, CXCR4, PRKAA1, RAC1, BIRC6, ARL3, ITGB1, CDCA4, MOB1B, DOCK8, IKBKG, ROCK1, ORC6, RPS6KA1, CLPTM1L, OCRL, SPART, WAPL,
CDH13, GSTT1, PLCD1, CD2AP, PLEKHG6, TPM1, DLG1, SPRY2, CDC14A, MASTL, RACGAP1, CIT, PKP4, RHOA, ARHGEF2, AURKA, PRC1, RPA2, PIK3CG, RALA, PPIA, KIF20B, HSF2, NUDCD3, DIAPH3,
SVIL, DNM2, ABL1, HRAS, HIPK2, EVI5, LATS1, RAB35, PIN1, CFL1, RHOD, CSPP1, CALM1, CENPV, DOCK6, INCENP, MIR1290, MIR21, PBK, CEP57, CRYAB, EIF3E, BIRC5, AURKC, PIK3C3,
RALB, LRPPRC, CCNB1, RAB21, CDKN1B, MTOR, MARCKS, AKAP12, GP1BA, ARF6, CYLD, ACAP1, GMNN, KIF3B, PLK1, MAP9, RAB8A, STX16, IQGAP1, PLCB1, RNF8, PIM1, TEX14, NUDC, CDH1,
ARHGAP35, ANXA11, SDC4, CCP110, RASSF1

Set: cytokinesis
The division of the cytoplasm and the plasma membrane of a cell and its separation into two daughter cells. (Gene Ontology, GO_0000910)
